Folate-Alcohol and Cancer Pathway Homo sapiens WP1589
Homo sapiens, Enrichr library WikiPathways 2016

Set type: genes taking part in a curated pathway
Resource: http://www.wikipathways.org/index.php/Download_Pathways

Genes (9):
- ADH5 (alcohol dehydrogenase 5 (class III), chi polypeptide)
- CREB1 (cAMP responsive element binding protein 1)
- ALDH1A1 (aldehyde dehydrogenase 1 family member A1)
- CYP2E1 (cytochrome P450 family 2 subfamily E member 1)
- LOC102724560 (cystathionine beta-synthase like)
- CEBPB (CCAAT enhancer binding protein beta)
- ALDH1L1 (aldehyde dehydrogenase 1 family member L1)
- MTHFR (methylenetetrahydrofolate reductase)
- CBS (cystathionine beta-synthase)
